# Recurrent Childhood Acute Lymphoblastic Leukemia

Organism: Homo sapiens
Source: Harmonizome dataset DisGeNET Gene-Disease Associations
Set type: disease
Association: gene-disease associations curated from genetic association studies
Measurement: genetic association by data aggregation from genome-wide association and other genetic association studies

Genes (34):
USP6 MAP2K7 CD47 NT5C2 MSH3 CDKN2B ABL1 FHIT NXT1 ALPI PRDM2 SUB1 MDM4 ALPP CCND1 ABCC1 MDM2 IL10 NME1 RUNX1 MGMT TP53 MLH1 VEGFA PROM1
IAPP OPN1SW DAPK1 APC CDKN2A MRPL28 ETV6 HLA-DRB4 MAGT1

Link: https://www.disgenet.org/browser/0/1/0/C0278519
